GO term: fructose-bisphosphate aldolase activity
Species: Xenopus laevis
Database: Gene Ontology annotations
Description: Catalysis of the reaction: beta-D-fructose 1,6-bisphosphate = D-glyceraldehyde 3-phosphate + dihydroxyacetone phosphate.
Identifier: GO:0004332
Parent terms: is a aldehyde-lyase activity
Aspect: molecular function
Evidence codes: IEA electronic annotation

Genes annotated directly: enables, IEA (5):
aldob.L aldob.S aldoc.L aldoa.S aldoa.L
